antiphospholipid syndrome
Xenopus tropicalis, Alliance of Genome Resources disease annotations

An autoimmune disease that is characterized by recurrent venous or arterial thrombosis and/or fetal losses associated with characteristic elevated levels of antibodies directed against membrane anionic phospholipids (anticardiolipin).

Identifier: DOID:2988
Synonyms: Anti Phospholipid Antibody Syndrome; Antiphospholipid Antibody Syndrome; antiphospholipid antibody syndromes; anti phospholipid syndrome; APS; Hughes syndrome
Parent terms: is a autoimmune disease of cardiovascular system; is a syndrome
Evidence codes: IEA electronic annotation

Associated genes (11):
- apcs.2 (amyloid P component, serum, gene 2): implicated via orthology, IEA based on CRP (Hsa)
- apcs.3 (amyloid P component, serum gene 1): implicated via orthology, IEA based on CRP (Hsa)
- apoh (apolipoprotein H): implicated via orthology, IEA based on APOH (Hsa)
- ccl5 (chemokine (C-C motif) ligand 5): marker via orthology, IEA based on CCL5 (Hsa)
- cd40lg (CD40 ligand (TNF superfamily, member 5, hyper-IgM syndrome)): implicated via orthology, IEA based on CD40LG (Hsa)
- crp.1 (C-reactive protein, pentraxin-related, gene 1): implicated via orthology, IEA based on CRP (Hsa)
- crp.2 (C-reactive protein, pentraxin-related, gene 2): implicated via orthology, IEA based on CRP (Hsa)
- mhc2-daa (major histocompatibility complex, class II, DA alpha): implicated via orthology, IEA based on HLA-DQA1 (Hsa)
- mhc2-dab (major histocompatibility complex, class II, DA beta): implicated via orthology, IEA based on HLA-DQB1 (Hsa), HLA-DRB1 (Hsa)
- plat (plasminogen activator, tissue): implicated via orthology, IEA based on PLAT (Hsa)
- proc (protein C, inactivator of coagulation factors Va and VIIIa): implicated via orthology, IEA based on PROC (Hsa)
